GO term: chromosome
Species: Candida albicans SC5314
Database: Gene Ontology annotations
Description: A structure composed of a very long molecule of DNA and associated proteins (e.g. histones) that carries hereditary information.
Identifier: GO:0005694
Parent terms: is a intracellular membraneless organelle
Child terms with annotated genes: nuclear chromosome (99); mitochondrial chromosome (2); chromatin (251); condensed chromosome (65); condensin complex (3); origin recognition complex (5); replication fork (25); cohesin complex (5); Rad17 RFC-like complex (4); Ctf18 RFC-like complex (4); Elg1 RFC-like complex (3); RecQ family helicase-topoisomerase III complex (1); site of DNA damage (32); chromosomal region (93)
Aspect: cellular component
Further genes annotated only to more specific terms: 355
Evidence codes: IBA biological aspect of ancestor; IEA electronic annotation

Genes annotated directly: located in, IEA (7):
- SMC2 (condensin subunit)
- SMC4 (condensin subunit)
- SET2 (histone methyltransferase)
- SPO11 (Spo11p)
- SMC3 (cohesin subunit)
- SMC1 (cohesin subunit)
- TOP1 (DNA topoisomerase 1)

Genes annotated directly: is active in, IBA (4):
- MEC1 (protein kinase)
- SGS1 (ATP-dependent DNA helicase)
- TEL1 (DNA-binding protein kinase)
- TOP2 (DNA topoisomerase 2)
